GO term: transaldolase activity
Species: Escherichia coli K-12
Database: Gene Ontology annotations
Description: Catalysis of the reaction: sedoheptulose 7-phosphate + D-glyceraldehyde 3-phosphate = D-erythrose 4-phosphate + D-fructose 6-phosphate.
Identifier: GO:0004801
Synonyms: sedoheptulose-7-phosphate:D-glyceraldehyde-3-phosphate glyceronetransferase activity
Parent terms: is a transketolase or transaldolase activity
Aspect: molecular function
Evidence codes: EXP inferred from experiment; IBA biological aspect of ancestor; IDA direct assay; IEA electronic annotation; ISS sequence or structural similarity

Genes annotated directly (2):
- talA (transaldolase A): enables, IEA; ISS; IBA
- talB (transaldolase B): enables, EXP PMID:18687684; IDA PMID:7592346; IEA; IBA
